# MP_ABSENT_MATURE_OVARIAN_FOLLICLES

Organism: Mus musculus
Source: MSigDB 2026.2.Mm, Mammalian Phenotype Ontology

absence of ovarian follicles that are ready for ovulation and present a blanched spot (the follicular stigma) where the graafian follicle is about to rupture on the surface of the ovary; a first maturation (meiotic) division of the primary oocyte usually occurs just prior to rupture of the follicle

Members (37):
Apc, Arid5b, Cga, Csf2, Cyp27b1, Egr1, Esr1, Esr2, Ewsr1, Fads2, Fanca, Foxl2, Fshb, Fshr, Fzd1, Gdf9, Gja1, Helq, Immp2l, Irs2, Kiss1r, Kl, Lhb, Lhcgr, Mcm8,
Npc1, Redic1, Slx4, Spo11, Stra8, Syce3, Taf4b, Tbpl2, Vdr, Vgf, Zcwpw1, Zglp1

Exact source: MP:0001132
